Pathway: Heterotrimeric G-protein signaling pathway-Gi alpha and Gs alpha mediated pathway
Species: Homo sapiens
Database: PANTHER Pathway, Enrichment Map gene sets
Identifier: P00026

Genes (123):
- ADCY1 (adenylate cyclase 1)
- ADCY2 (adenylate cyclase 2)
- ADCY3 (adenylate cyclase 3)
- ADCY4 (adenylate cyclase 4)
- ADCY5 (adenylate cyclase 5)
- ADCY6 (adenylate cyclase 6)
- ADCY7 (adenylate cyclase 7)
- ADCY8 (adenylate cyclase 8)
- ADCY9 (adenylate cyclase 9)
- ADORA1 (adenosine A1 receptor)
- ADORA2A (adenosine A2a receptor)
- ADORA2B (adenosine A2b receptor)
- ADORA3 (adenosine A3 receptor)
- ADRA1A (adrenoceptor alpha 1A)
- ADRA1B (adrenoceptor alpha 1B)
- ADRA1D (adrenoceptor alpha 1D)
- ADRA2B (adrenoceptor alpha 2B)
- ADRA2C (adrenoceptor alpha 2C)
- ADRB1 (adrenoceptor beta 1)
- ADRB2 (adrenoceptor beta 2)
- ADRB3 (adrenoceptor beta 3)
- CALM1 (calmodulin 1)
- CHRM1 (cholinergic receptor muscarinic 1)
- CHRM2 (cholinergic receptor muscarinic 2)
- CHRM3 (cholinergic receptor muscarinic 3)
- CHRM4 (cholinergic receptor muscarinic 4)
- CHRM5 (cholinergic receptor muscarinic 5)
- CLTA (clathrin light chain A)
- CLTB (clathrin light chain B)
- CLTC (clathrin heavy chain)
- CLTCL1 (clathrin heavy chain like 1)
- CREB1 (cAMP responsive element binding protein 1)
- CREB3 (cAMP responsive element binding protein 3)
- CREB3L1 (cAMP responsive element binding protein 3 like 1)
- CREB3L2 (cAMP responsive element binding protein 3 like 2)
- CREB3L3 (cAMP responsive element binding protein 3 like 3)
- CREB3L4 (cAMP responsive element binding protein 3 like 4)
- CREB5 (cAMP responsive element binding protein 5)
- CREBBP (CREB binding lysine acetyltransferase)
- CREM (cAMP responsive element modulator)
- DRD1 (dopamine receptor D1)
- DRD2 (dopamine receptor D2)
- DRD4 (dopamine receptor D4)
- DRD5 (dopamine receptor D5)
- EP300 (EP300 lysine acetyltransferase)
- GNAI1 (G protein subunit alpha i1)
- GNAI2 (G protein subunit alpha i2)
- GNAI3 (G protein subunit alpha i3)
- GNAL (G protein subunit alpha L)
- GNB1 (G protein subunit beta 1)
- GNB2 (G protein subunit beta 2)
- GNG10 (G protein subunit gamma 10)
- GNG12 (G protein subunit gamma 12)
- GNG2 (G protein subunit gamma 2)
- GNG3 (G protein subunit gamma 3)
- GNG4 (G protein subunit gamma 4)
- GNG5 (G protein subunit gamma 5)
- GNG7 (G protein subunit gamma 7)
- GNG8 (G protein subunit gamma 8)
- GNGT1 (G protein subunit gamma transducin 1)
- GNGT2 (G protein subunit gamma transducin 2)
- GNRHR (gonadotropin releasing hormone receptor)
- GPR50 (G protein-coupled receptor 50)
- GRM1 (glutamate metabotropic receptor 1)
- GRM2 (glutamate metabotropic receptor 2)
- GRM3 (glutamate metabotropic receptor 3)
- GRM4 (glutamate metabotropic receptor 4)
- GRM5 (glutamate metabotropic receptor 5)
- GRM6 (glutamate metabotropic receptor 6)
- GRM7 (glutamate metabotropic receptor 7)
- GRM8 (glutamate metabotropic receptor 8)
- GSK3A (glycogen synthase kinase 3 alpha)
- GSK3B (glycogen synthase kinase 3 beta)
- GYS1 (glycogen synthase 1)
- GYS2 (glycogen synthase 2)
- HRH1 (histamine receptor H1)
- HRH2 (histamine receptor H2)
- HRH3 (histamine receptor H3)
- HRH4 (histamine receptor H4)
- HTR1A (5-hydroxytryptamine receptor 1A)
- HTR1B (5-hydroxytryptamine receptor 1B)
- HTR1D (5-hydroxytryptamine receptor 1D)
- HTR1E (5-hydroxytryptamine receptor 1E)
- HTR1F (5-hydroxytryptamine receptor 1F)
- HTR2A (5-hydroxytryptamine receptor 2A)
- HTR2B (5-hydroxytryptamine receptor 2B)
- HTR2C (5-hydroxytryptamine receptor 2C)
- HTR4 (5-hydroxytryptamine receptor 4)
- HTR5A (5-hydroxytryptamine receptor 5A)
- HTR6 (5-hydroxytryptamine receptor 6)
- HTR7 (5-hydroxytryptamine receptor 7)
- KCNJ3 (potassium inwardly rectifying channel subfamily J member 3)
- KCNJ5 (potassium inwardly rectifying channel subfamily J member 5)
- KCNJ6 (potassium inwardly rectifying channel subfamily J member 6)
- KCNJ9 (potassium inwardly rectifying channel subfamily J member 9)
- MTNR1A (melatonin receptor 1A)
- MTNR1B (melatonin receptor 1B)
- OPRD1 (opioid receptor delta 1)
- OPRK1 (opioid receptor kappa 1)
- OPRL1 (opioid related nociceptin receptor 1)
- OPRM1 (opioid receptor mu 1)
- PHKA1 (phosphorylase kinase regulatory subunit alpha 1)
- PHKA2 (phosphorylase kinase regulatory subunit alpha 2)
- PHKB (phosphorylase kinase regulatory subunit beta)
- PHKG1 (phosphorylase kinase catalytic subunit gamma 1)
- PHKG2 (phosphorylase kinase catalytic subunit gamma 2)
- PRKACA (protein kinase cAMP-activated catalytic subunit alpha)
- PRKACB (protein kinase cAMP-activated catalytic subunit beta)
- PRKACG (protein kinase cAMP-activated catalytic subunit gamma)
- PRKAR1A (protein kinase cAMP-dependent type I regulatory subunit alpha)
- PRKAR1B (protein kinase cAMP-dependent type I regulatory subunit beta)
- PRKAR2A (protein kinase cAMP-dependent type II regulatory subunit alpha)
- PRKAR2B (protein kinase cAMP-dependent type II regulatory subunit beta)
- PYGB (glycogen phosphorylase B)
- PYGL (glycogen phosphorylase L)
- PYGM (glycogen phosphorylase, muscle associated)
- RAP1A (RAP1A, member of RAS oncogene family)
- RAP1B (RAP1B, member of RAS oncogene family)
- SSTR1 (somatostatin receptor 1)
- SSTR2 (somatostatin receptor 2)
- SSTR3 (somatostatin receptor 3)
- SSTR4 (somatostatin receptor 4)
- SSTR5 (somatostatin receptor 5)
